Organism: Homo sapiens
Source: Harmonizome dataset DisGeNET Gene-Disease Associations
Set type: disease
Association: gene-disease associations curated from genetic association studies
Measurement: genetic association by data aggregation from genome-wide association and other genetic association studies

Genes (48):
ABCC8 AMH AMHR2 ARID1B ATP6V1A ATP6V1E1 ATRX BCL2L1 BPTF CASP3 CBL CHD7 CHRM3 COLEC10 COLEC11 CPLANE1 CYP11B1 CYP19A1 DNAJC19 FAM149B1 FARS2 FGFR1 GGCT GPX4 HOXA10
HOXA11 HSD3B2 INSL3 KIAA0753 KIF7 KISS1R MASP1 MCF2 MCM5 NONO OFD1 PDE6D PLOD1 POLE RAF1 RXFP2 SOS1 SRY TCTN3 TMEM216 TWIST1 WT1 ZBTB20

Gene set: Bilateral Cryptorchidism
Absence of both testes from the scrotum owing to failure of the testis or testes to descend through the inguinal canal to the testis. (Human Phenotype Ontology, HP_0008689)
Link: https://www.disgenet.org/browser/0/1/0/C0431663
